GO term: rDNA heterochromatin
Species: Nakaseomyces glabratus CBS 138
Database: Gene Ontology annotations
Description: A region of heterochromatin located at the rDNA repeats in a chromosome.
Identifier: GO:0033553
Synonyms: ribosomal DNA heterochromatin
Parent terms: is a heterochromatin
Aspect: cellular component
Evidence codes: IEA electronic annotation

Genes annotated directly: located in, IEA (8):
HST1, CAGL0K11440g, CAGL0F05621g, CAGL0K06325g, CAGL0M09559g, HDA1, HST2, CAGL0L11198g
